microRNA set: CEP89
Species: Homo sapiens
Database: miEAA, miRTarBase mature

microRNAs (50):
hsa-miR-103b hsa-miR-1184 hsa-miR-122-5p hsa-miR-1224-3p hsa-miR-1245a hsa-miR-1260a hsa-miR-1260b hsa-miR-1304-3p hsa-miR-143-5p hsa-miR-1915-3p hsa-miR-193a-3p hsa-miR-3135b hsa-miR-3155a hsa-miR-3155b hsa-miR-3176 hsa-miR-3622b-5p hsa-miR-3652 hsa-miR-3922-3p hsa-miR-4418 hsa-miR-4430 hsa-miR-4433a-3p hsa-miR-4433b-3p hsa-miR-4700-3p hsa-miR-4714-3p hsa-miR-4726-3p
hsa-miR-484 hsa-miR-504-3p hsa-miR-509-3-5p hsa-miR-509-5p hsa-miR-532-3p hsa-miR-5693 hsa-miR-5698 hsa-miR-6499-3p hsa-miR-6504-3p hsa-miR-6513-3p hsa-miR-656-5p hsa-miR-6749-3p hsa-miR-6764-5p hsa-miR-6765-3p hsa-miR-6807-5p hsa-miR-6840-3p hsa-miR-6842-3p hsa-miR-6854-5p hsa-miR-6890-3p hsa-miR-7151-3p hsa-miR-7153-3p hsa-miR-7156-3p hsa-miR-7705 hsa-miR-8079 hsa-miR-889-5p
